Chromosome 3
Mus musculus, miEAA, miRBase Chromosomes precursor

microRNAs (51):
mmu-mir-9-1, mmu-mir-7013, mmu-mir-6481, mmu-mir-7008, mmu-mir-124-2, mmu-mir-7012, mmu-mir-1897, mmu-mir-7225, mmu-mir-137, mmu-mir-7009, mmu-mir-302b, mmu-mir-367, mmu-mir-3963, mmu-mir-466q, mmu-mir-7007, mmu-mir-302d, mmu-mir-124b, mmu-mir-1956, mmu-mir-186, mmu-mir-9b-1, mmu-mir-7669, mmu-mir-551b, mmu-mir-8120, mmu-mir-669n, mmu-mir-3093,
mmu-mir-12195, mmu-mir-6381, mmu-mir-760, mmu-mir-1905, mmu-mir-15b, mmu-let-7j, mmu-mir-7010, mmu-mir-12194, mmu-mir-302c, mmu-mir-16-2, mmu-mir-6378, mmu-mir-3473h, mmu-mir-6380, mmu-mir-190b, mmu-mir-466k, mmu-mir-302a, mmu-mir-1895, mmu-mir-7011, mmu-mir-3092, mmu-mir-7014, mmu-mir-6379, mmu-mir-7657, mmu-mir-92b, mmu-mir-21b, mmu-mir-6377,
mmu-mir-8099-1
